Organism: Homo sapiens
Source: ChEA3 tissue library, skin
Content: genes co-expressed with the factor in samples of this tissue

Co-expressed genes (300):
BCL11B, NEBL, DLG2, GAN, CD1A, FAM135A, TPRG1, SH3BP2, CLEC2A, PDCD4, TET3, FBXW7, ZNF273, RAB3D, KMT2E, FGFR2, PCMTD1, AC025335.1, GRHL2, SLC15A1, AADACL2, RORA, AFF1, MAF, HIPK1,
CD1E, MAP3K1, CLCN3, UBE4B, L3MBTL4, CA13, SIAH1, AFTPH, P2RY1, PLEKHA1, AXIN2, ENDOU, NFIB, OTUD7A, HAL, KLF8, CD9, LRRC1, CPEB2, CLPX, GRIP1, CTNNBIP1, TNFRSF19, ID4, PANK1,
SLC22A3, TFAP2C, VPS36, MKRN1, BPIFC, LRATD1, NAB1, RAB14, MPP7, RAB6A, IQANK1, YTHDC1, CLINT1, BRWD3, ANKRD46, CLDN8, GATM, H3-3A, ZC2HC1A, OARD1, GCH1, LDLRAD3, ZBTB18, GLCCI1, NIPAL1,
PPM1L, MBTD1, TANC1, SRRM1, ATAD2B, CDC37L1, PPP4R3A, RMND5A, SLC28A3, CH507-9B2.9, MYB, OTUD1, PREPL, GLTP, ETV3, PPP1R2, C11orf71, NPY1R, PIK3C2B, KRT77, ARHGEF35, XK, LRIG2, RETREG1, PPP1R14C,
GJA1, PPM1B, KIF21A, CPEB3, PROM2, BTC, LSM14A, RNF149, RP11-569G9.7, P2RY14, MAP4K5, EPPK1, ARAP2, NAP1L2, ABLIM1, REST, BMP7, DLG5, IL33, ADTRP, ZBTB43, POLR2M, NMNAT3, TIAM1, SLC22A5,
GIPC2, GATA3, PLEKHF2, TNFRSF13C, GLB1L3, YPEL2, PERP, HLF, NFIA, STK24, HECA, HYCC2, CNTNAP3B, N4BP2L1, FAM153B, UVSSA, ARL5A, KLF5, TRA2A, SLC9C1, EGLN1, SH3RF2, MYLK4, ITM2B, SHTN1,
FAM153A, ZFAND6, HOMER2, SPAG16, PPP6C, BCL6, ZNF711, RAB10, YTHDC2, KLRF2, PCF11, ACADL, SULT1E1, FAM13C, RAB11A, USP6, DAPL1, MEAF6, LRRC8B, PLA2G4D, SMIM14, SPRY1, RAB1A, CCL14, AQP3,
SLC16A10, MPZL3, FOXQ1, RPL23, TSPAN13, MUC15, ZNF677, EXPH5, TULP4, SLC19A2, TUFT1, MAT2B, CDC42SE2, TMPRSS11GP, CHPT1, SMARCA2, TMEM168, CTD-2287O16.1, RP11-35D5.4, TAF1, CLDND1, SLC49A4, RP11-504P24.3, DOCK9, TRIT1,
TMEM106B, DSG1, GABARAPL2, ELMOD1, RCOR3, PSMD5, RALA, NPTN, EGR3, RAB40B, PRRG4, SRSF2, YTHDF2, ALG13, NDUFA5, ATP7A, RABL2A, ZC3H11A, MAL2, GSTA4, CCL15-CCL14, KDM2B, HOOK3, NCCRP1, TTC22,
MYO6, ZNF548, AC005351.1, ANO1, RALYL, AC005251.3, MRTFB, CCDC152, PEX11B, GPBP1L1, FBXO3, DAAM1, YTHDF1, TRAPPC6B, SERPINB13, PDZD2, MAFB, NECTIN4, GTF2IP1, TMEM65, ISOC1, CNTD1, PHYHIPL, TTC39B, GABPB2,
RP11-452N17.1, MTHFD2L, GCA, CLEC5A, MREG, FEM1B, CCDC6, GABRA4, ABI1, DEFB1, TUSC1, CLDN16, RERGL, VANGL2, LONRF1, MRFAP1L1, HEATR5B, SH3D19, MBNL2, LY75, AC002310.17, TIFA, H3-3B, NDFIP2, SPTLC3,
ZNF431, C1orf210, RTN1, EMP2, NCOA2, ELOVL7, NPNT, RIOX2, ARHGAP12, SLC44A1, MANSC1, PARD6G, GNAI1, MTND5P26, ANGPTL5, JMY, SS18L1, SOX6, HOOK1, GAL3ST4, ZC3H6, MFSD6, ANKRD62P1, KIF13A, APCDD1

Transcription factor: BCL11A (BCL11 transcription factor A)
